Organism: Arabidopsis thaliana
Source: Gene Ontology annotations
Aspect: cellular component
Further genes annotated only to more specific terms: 3797
Evidence codes: IBA biological aspect of ancestor; IDA direct assay; ISS sequence or structural similarity

Genes annotated directly (21):
- AT2G33850 (E6-like protein): located in, IDA PMID:31069543
- AT2G34150 (SCAR family protein): located in, IDA PMID:19825598
- AT4G18570 (Tetratricopeptide repeat (TPR)-like superfamily protein): located in, IDA PMID:35975703
- AT4G31805 (WRKY family transcription factor): located in, IDA PMID:21963668
- AT5G51110 (Transcriptional coactivator/pterin dehydratase): located in, IDA PMID:25616872
- AT5G65530 (Protein kinase superfamily protein): located in, IDA PMID:25487440
- BASL (breaking of asymmetry in the stomatal lineage): located in, IDA PMID:19523675
- BRK1 (BRICK1): located in, IDA PMID:19825598
- CKL6 (casein kinase I-like 6): located in, IDA PMID:19941015
- CNGC6 (cyclic nucleotide-gated channel 6): located in, IDA PMID:24019428
- D6PK (D6 protein kinase): located in, IDA PMID:29490064; IDA PMID:33705718
- ENP (Phototropic-responsive NPH3 family protein): located in, IDA PMID:21490067; IDA PMID:33705718
- MAN7 (Glycosyl hydrolase superfamily protein): located in, IDA PMID:23461773
- NPY2 (Phototropic-responsive NPH3 family protein): located in, IDA PMID:21490067
- NPY3 (Phototropic-responsive NPH3 family protein): located in, IDA PMID:21490067
- NPY4 (Phototropic-responsive NPH3 family protein): located in, IDA PMID:21490067
- NPY5 (Phototropic-responsive NPH3 family protein): located in, IDA PMID:21490067; IDA PMID:33705718
- PID (Protein kinase superfamily protein): located in, IDA PMID:33705718
- PIN1 (Auxin efflux carrier family protein): located in, IDA PMID:33705718
- ROF1 (rotamase FKBP 1): located in, IDA PMID:23133621
- XLG2 (extra-large GTP-binding protein 2): is active in, IDA PMID:35522044

Genes annotated directly: is active in, IBA (10):
AGP30, AGP31, AT2G34700, AT2G47530, AT2G47540, AT3G09925, MOP10, PRP1, PRP3, RHS13

Genes annotated directly: located in, ISS (4):
PIN4 PIN5 PIN6 PIN8

GO term: cell periphery
The broad region around and including the plasma membrane of a cell, encompassing the cell cortex (inside the cell), the plasma membrane, and any external encapsulating structures.
Identifier: GO:0071944
Parent terms: is a cellular anatomical structure
Child terms with annotated genes: plasma membrane (3725); cell cortex (138)
